Gene set: TG(22:4(7Z,10Z,13Z,16Z)/16:0/22:5(7Z,10Z,13Z,16Z,19Z))
Species: Homo sapiens
Database: Harmonizome dataset HMDB Metabolites of Enzymes
Link: http://www.hmdb.ca/metabolites/HMDB54664
Set type: metabolite
Association: protein-metabolite associations by manual literature curation
Measurement: association by literature curation

Genes (34):
- APOA1 (apolipoprotein A1)
- APOA4 (apolipoprotein A4)
- APOA5 (apolipoprotein A5)
- APOB (apolipoprotein B)
- APOC3 (apolipoprotein C3)
- APOE (apolipoprotein E)
- CD36 (CD36 molecule (CD36 blood group))
- CEL (carboxyl ester lipase)
- CES1 (carboxylesterase 1)
- CETP (cholesteryl ester transfer protein)
- CPT1A (carnitine palmitoyltransferase 1A)
- CPT1B (carnitine palmitoyltransferase 1B)
- CPT2 (carnitine palmitoyltransferase 2)
- DGAT1 (diacylglycerol O-acyltransferase 1)
- DGAT2 (diacylglycerol O-acyltransferase 2)
- LIPA (lipase A, lysosomal acid type)
- LIPC (lipase C, hepatic type)
- LIPE (lipase E, hormone sensitive type)
- LIPF (lipase F, gastric type)
- LIPG (lipase G, endothelial type)
- LPL (lipoprotein lipase)
- MGLL (monoglyceride lipase)
- MOGAT1 (monoacylglycerol O-acyltransferase 1)
- MOGAT2 (monoacylglycerol O-acyltransferase 2)
- MOGAT3 (monoacylglycerol O-acyltransferase 3)
- MTTP (microsomal triglyceride transfer protein)
- P4HB (prolyl 4-hydroxylase subunit beta)
- PLB1 (phospholipase B1)
- PNLIP (pancreatic lipase)
- PNLIPRP1 (pancreatic lipase related protein 1)
- PNLIPRP2 (pancreatic lipase related protein 2 (gene/pseudogene))
- PNPLA3 (patatin like domain 3, 1-acylglycerol-3-phosphate O-acyltransferase)
- PNPLA4 (patatin like domain 4, phospholipase and triacylglycerol lipase)
- SLC27A1 (solute carrier family 27 member 1)
